GO term: erythropoietin receptor activity
Species: Xenopus laevis
Database: Gene Ontology annotations
Description: Combining with erythropoietin and transmitting the signal from one side of the membrane to the other to initiate a change in cell activity.
Identifier: GO:0004900
Parent terms: is a cytokine receptor activity
Aspect: molecular function
Evidence codes: IDA direct assay

Genes annotated directly (1):
- epor.L (erythropoietin receptor L homeolog): enables, IDA PMID:16091591
